Disease: Chondrodysplasia-difference of sex development syndrome
Species: Homo sapiens
Database: Orphanet rare diseases and associated genes
Description: A rare difference of sex development affecting 46,XY individuals and characterized by complete gonadal dysgenesis (normal external female genitalia, lack of pubertal development, primary amenorrhea, and hypergonadotrophic hypogonadism) in association with severe dwarfism with generalized chondrodysplasia (bell-shaped thorax, micromelia, brachydactyly). Other reported features in the live sibling included eye anomalies (hypoplastic irides, myopia, coloboma of optic discs), dysmorphic features (deep-set eyes, upslanting palpebral fissures, puffy eyelids, large ears and mouth, mild prognathism), muscular hypoplasia, mild intellectual deficiency and severe microcephaly with cerebellar vermis hypoplasia.
Identifier: ORPHA:1422
Parent terms: is a Primary bone dysplasia with micromelia; is a Syndrome with 46,XY difference of sex development; is a Rare genetic disorder of the pupil; is a Syndrome with difference of sex development of gynecological interest; is a Rare disorder of the pupil

Associated genes (1):
- HHAT (hedgehog acyltransferase): disease-causing germline mutation(s) (loss of function), PMID:24784881
